maternal sterile (part 1 of 2)
Caenorhabditis elegans, WormBase phenotype annotations

Animals produce no or very few embryos as a result of experimental treatment. This is in contrast to sterility due to genetic perturbations (maternal effect sterility).

Identifier: WBPhenotype:0000689
Synonyms: Reduced fecundity of injected worm
Parent terms: is a hermaphrodite sterile
Child terms with annotated genes: sterile F0 48 hours post injection (1)

Genes whose perturbation gives this phenotype (1006):
- fos-1 (Transcription factor fos-1): (RNAi) WBPaper00005654; (RNAi) WBPaper00024497
- atp-4: (RNAi) WBPaper00005654; (RNAi) WBPaper00006395; (RNAi) WBPaper00024497
- C18A3.3 (putative rRNA-processing protein EBP2 homolog): (RNAi) WBPaper00024497; (RNAi) WBPaper00024925
- uba-2: (RNAi) WBPaper00024925
- nhr-45: (RNAi) WBPaper00004651
- xrn-2: (RNAi) WBPaper00024497
- rnp-7: (RNAi) WBPaper00024497
- rba-1: (RNAi) WBPaper00024497
- Y71F9AL.12: (RNAi) WBPaper00006395
- C47D12.2: (RNAi) WBPaper00013412
- C37C3.2: (RNAi) WBPaper00004651; (RNAi) WBPaper00005654; (RNAi) WBPaper00006395; 1 more
- F15E6.6: (RNAi) WBPaper00004651
- hrpr-1: (RNAi) WBPaper00024497; (RNAi) WBPaper00024309
- B0393.8: (RNAi) WBPaper00004403
- ppk-1 (PIPK domain-containing protein): (RNAi) WBPaper00004651; (RNAi) WBPaper00006395; (RNAi) WBPaper00024497; 1 more
- chp-1: (RNAi) WBPaper00006395
- rps-12: (RNAi) WBPaper00004403; (RNAi) WBPaper00005654
- dhcr-7: (RNAi) WBPaper00005654
- aars-2: (RNAi) WBPaper00004402; (RNAi) WBPaper00006395
- Y54G2A.15: (RNAi) WBPaper00025054
- Y32G9B.1: (RNAi) WBPaper00004651
- ttr-14: (RNAi) WBPaper00005654; (RNAi) WBPaper00024497
- mog-4: (RNAi) WBPaper00024497
- Y41D4B.6: (RNAi) WBPaper00004651
- rpc-2: (RNAi) WBPaper00005654
- cpsf-2: (RNAi) WBPaper00024497
- rps-28: (RNAi) WBPaper00005654; (RNAi) WBPaper00025054
- smz-1: (RNAi) WBPaper00004769
- pbs-6: (RNAi) WBPaper00005654
- uba-1: (RNAi) WBPaper00004651; (RNAi) WBPaper00005654; (RNAi) WBPaper00024497
- gsa-1: (RNAi) WBPaper00024497
- gla-3: (RNAi) WBPaper00004651
- eif-2Bdelta: (RNAi) WBPaper00005599
- T20B12.3: (RNAi) WBPaper00024497; (RNAi) WBPaper00024925
- ilcr-1: (RNAi) WBPaper00004651
- C13B9.2: (RNAi) WBPaper00004403; (RNAi) WBPaper00025054
- scpl-4: (RNAi) WBPaper00024497
- tat-5: (RNAi) WBPaper00004651
- ins-17: (RNAi) WBPaper00005654; (RNAi) WBPaper00006395
- F28C6.11: (RNAi) WBPaper00006395; (RNAi) WBPaper00024497
- let-711: (RNAi) WBPaper00004651; (RNAi) WBPaper00005654
- K11D9.5: (RNAi) WBPaper00004403; (RNAi) WBPaper00005654; (RNAi) WBPaper00006395; 3 more
- rps-3A: (RNAi) WBPaper00004540; (RNAi) WBPaper00004403; (RNAi) WBPaper00005654; 1 more
- cdc-25.1: (RNAi) WBPaper00005294; (RNAi) WBPaper00006395
- C11E4.6: (RNAi) WBPaper00004651
- erfa-3: (RNAi) WBPaper00005654; (RNAi) WBPaper00024497
- sptf-3: (RNAi) WBPaper00006395
- lars-1: (RNAi) WBPaper00005654
- tin-44: (RNAi) WBPaper00004402; (RNAi) WBPaper00006395
- his-30: (RNAi) WBPaper00006395
- snfc-5: (RNAi) WBPaper00024497; (RNAi) WBPaper00024320
- teg-4: (RNAi) WBPaper00004651
- nifk-1: (RNAi) WBPaper00024497
- K08E3.11: (RNAi) WBPaper00024497
- eif-3.I: (RNAi) WBPaper00004651
- tomm-40: (RNAi) WBPaper00024497
- wdr-12: (RNAi) WBPaper00024497
- F58B6.11: (RNAi) WBPaper00004651
- C56A3.8: (RNAi) WBPaper00004769
- Y54E10A.10: (RNAi) WBPaper00024497
- ufbp-1: (RNAi) WBPaper00025054
- knl-2: (RNAi) WBPaper00004402
- npp-9: (RNAi) WBPaper00024497
- ubq-1 (Ubiquitin-related): (RNAi) WBPaper00004540; (RNAi) WBPaper00006395
- icln-1: (RNAi) WBPaper00024497
- noah-2: (RNAi) WBPaper00005654
- zig-11: (RNAi) WBPaper00025054
- T08B2.13: (RNAi) WBPaper00004651; (RNAi) WBPaper00024497
- Y56A3A.6: (RNAi) WBPaper00024497
- snt-2: (RNAi) WBPaper00004403
- pqn-59: (RNAi) WBPaper00006395; (RNAi) WBPaper00024925
- rps-23: (RNAi) WBPaper00004540; (RNAi) WBPaper00005654; (RNAi) WBPaper00006395; 1 more
- arf-1: (RNAi) WBPaper00004651; (RNAi) WBPaper00005654; (RNAi) WBPaper00024497; 1 more
- vha-19: (RNAi) WBPaper00005654; (RNAi) WBPaper00006395; (RNAi) WBPaper00025054
- rpt-1: (RNAi) WBPaper00005599; (RNAi) WBPaper00005654
- asb-2: (RNAi) WBPaper00024497
- prp-9: (RNAi) WBPaper00005599
- alh-4: (RNAi) WBPaper00005654; (RNAi) WBPaper00006395
- tag-77: (RNAi) WBPaper00004651
- lin-53 (putative histone-binding protein lin-53): (RNAi) WBPaper00024497; (RNAi) WBPaper00005931
- lit-1: (RNAi) WBPaper00024497
- icp-1: (RNAi) WBPaper00004736
- plrg-1: (RNAi) WBPaper00005654
- atp-3 (Oligomycin sensitivity conferral protein): (RNAi) WBPaper00006395; (RNAi) WBPaper00025054
- F23H12.5: (RNAi) WBPaper00004651
- madf-11: (RNAi) WBPaper00006194
- imb-3: (RNAi) WBPaper00004402; (RNAi) WBPaper00004651; (RNAi) WBPaper00006395; 1 more
- gmn-1 (Geminin homolog): (RNAi) WBPaper00025073
- mars-1: (RNAi) WBPaper00024497
- cdc-26: (RNAi) WBPaper00004651
- utp-14: (RNAi) WBPaper00004651; (RNAi) WBPaper00006395; (RNAi) WBPaper00024497
- bop-1: (RNAi) WBPaper00024497; (RNAi) WBPaper00024925
- rog-1: (RNAi) WBPaper00025054
- sws-1 (SWIM-type domain-containing protein): (RNAi) WBPaper00024497
- rps-3: (RNAi) WBPaper00005654; (RNAi) WBPaper00006395
- nst-1: (RNAi) WBPaper00024497
- algn-1: (RNAi) WBPaper00024925
- gap-2: (RNAi) WBPaper00004651
- mrps-35: (RNAi) WBPaper00024497
- ints-6: (RNAi) WBPaper00024497
- cpsf-1: (RNAi) WBPaper00004651; (RNAi) WBPaper00024497
- deps-1: (RNAi) WBPaper00006395
- rab-11.1: (RNAi) WBPaper00004697
- mup-4: (RNAi) WBPaper00006395
- nspb-2: (RNAi) WBPaper00005654; (RNAi) WBPaper00006395
- cpf-2: (RNAi) WBPaper00024497
- cox-5B: (RNAi) WBPaper00005659
- vps-4: (RNAi) WBPaper00006395
- gen-1: (RNAi) WBPaper00005654
- D2045.7: (RNAi) WBPaper00025054
- his-55 (Histone H3): (RNAi) WBPaper00006395
- fars-1: (RNAi) WBPaper00004402; (RNAi) WBPaper00004540; (RNAi) WBPaper00004651; 2 more
- vha-16: (RNAi) WBPaper00025054
- sptl-3: (RNAi) WBPaper00004651
- prp-8: (RNAi) WBPaper00005654
- nhr-112: (RNAi) WBPaper00004651
- ced-3: (RNAi) WBPaper00004651
- T04A8.7: (RNAi) WBPaper00024497; (RNAi) WBPaper00025054
- C16A3.11: (RNAi) WBPaper00005654; (RNAi) WBPaper00006395
- spe-18 (Prion-like-(Q/N-rich)-domain-bearing protein): (RNAi) WBPaper00004769
- ulp-2: (RNAi) WBPaper00005654
- pno-1: (RNAi) WBPaper00024497
- aps-1: (RNAi) WBPaper00005654
- F22G12.3: (RNAi) WBPaper00006395
- C15C8.7: (RNAi) WBPaper00024497
- gld-1: (RNAi) WBPaper00005599; (RNAi) WBPaper00006395; (RNAi) WBPaper00024497; 1 more
- ceh-43: (RNAi) WBPaper00025054
- mtx-1: (RNAi) WBPaper00004651
- H06I04.3: (RNAi) WBPaper00004403
- vha-17: (RNAi) WBPaper00005654
- F33D11.10: (RNAi) WBPaper00005599
- snpc-3.2: (RNAi) WBPaper00006395
- K11H12.12: (RNAi) WBPaper00005654
- swsn-1: (RNAi) WBPaper00024497; (RNAi) WBPaper00024320
- pat-4: (RNAi) WBPaper00005654; (RNAi) WBPaper00024497
- trd-1: (RNAi) WBPaper00005654
- ndc-80: (RNAi) WBPaper00024497
- clec-208: (RNAi) WBPaper00004651
- prp-31: (RNAi) WBPaper00024497
- uri-1: (RNAi) WBPaper00005599
- rps-27A: (RNAi) WBPaper00004403; (RNAi) WBPaper00005654; (RNAi) WBPaper00006395; 1 more
- spk-1: (RNAi) WBPaper00024497
- bud-31: (RNAi) WBPaper00005654
- hsp-60 (Chaperonin homolog Hsp-60, mitochondrial;Heat shock protein 60): (RNAi) WBPaper00024497
- C14C11.4 (CUB-like domain-containing protein): (RNAi) WBPaper00004651
- dnj-17: (RNAi) WBPaper00005599
- B0025.5: (RNAi) WBPaper00006395
- rpl-8: (RNAi) WBPaper00004540; (RNAi) WBPaper00005654
- mtr-4: (RNAi) WBPaper00024497
- F53G2.12: (RNAi) WBPaper00004651
- snpc-3.1: (RNAi) WBPaper00006395
- mrps-30: (RNAi) WBPaper00024497
- rab-8 (Ras-related protein Rab-8A): (RNAi) WBPaper00004697
- flap-1 (Leucine-rich repeat flightless-interacting protein 2): (RNAi) WBPaper00025054
- tkr-3: (RNAi) WBPaper00005654; (RNAi) WBPaper00006395
- tomm-20: (RNAi) WBPaper00024497
- F21D5.7: (RNAi) WBPaper00025054
- gpb-1: (RNAi) WBPaper00005654
- hsp-4: (RNAi) WBPaper00024497; (RNAi) WBPaper00025054
- prp-19: (RNAi) WBPaper00005654
- srz-23: (RNAi) WBPaper00005654
- hid-1: (RNAi) WBPaper00024497
- syx-4: (RNAi) WBPaper00025054
- K07C11.11: (RNAi) WBPaper00004651
- K07A12.5: (RNAi) WBPaper00004540
- rbm-28: (RNAi) WBPaper00024497; (RNAi) WBPaper00024925
- spcs-2: (RNAi) WBPaper00004651; (RNAi) WBPaper00005654
- rps-24: (RNAi) WBPaper00005654
- erm-1: (RNAi) WBPaper00006395
- ent-1: (RNAi) WBPaper00024337
- nuo-1: (RNAi) WBPaper00024944
- ccm-3: (RNAi) WBPaper00025054
- zipt-11: (RNAi) WBPaper00004402
- rps-11 (Small ribosomal subunit protein uS17): (RNAi) WBPaper00004540; (RNAi) WBPaper00005654; (RNAi) WBPaper00006395
- bud-13 (BUD13 homolog): (RNAi) WBPaper00005654
- mog-7 (GCF C-terminal domain-containing protein): (RNAi) WBPaper00024497
- F53F4.11: (RNAi) WBPaper00024497; (RNAi) WBPaper00024925
- Y57E12AL.6: (RNAi) WBPaper00004651; (RNAi) WBPaper00024925
- mnat-1: (RNAi) WBPaper00004651
- hsp-110: (RNAi) WBPaper00024497
- vha-12: (RNAi) WBPaper00005654; (RNAi) WBPaper00025054
- rpt-3 (putative 26S proteasome regulatory subunit 6B): (RNAi) WBPaper00005654
- tost-1: (RNAi) WBPaper00025054
- mrpl-24: (RNAi) WBPaper00004402
- rpl-31: (RNAi) WBPaper00004402; (RNAi) WBPaper00024497
- mel-11 (cGMP-dependent protein kinase interacting domain-containing protein): (RNAi) WBPaper00024497
- ddx-15: (RNAi) WBPaper00024497
- rps-7: (RNAi) WBPaper00004651; (RNAi) WBPaper00006395
- eif-2gamma: (RNAi) WBPaper00004402; (RNAi) WBPaper00006395; (RNAi) WBPaper00025054
- F45F2.10: (RNAi) WBPaper00004651
- fars-3: (RNAi) WBPaper00025054
- rpb-2 (DNA-directed RNA polymerase II subunit RPB2): (RNAi) WBPaper00005654
- egg-5: (RNAi) WBPaper00005599; (RNAi) WBPaper00005654; (RNAi) WBPaper00006395; 1 more
- F15E6.3: (RNAi) WBPaper00004651
- gna-2: (RNAi) WBPaper00004651; (RNAi) WBPaper00006395; (RNAi) WBPaper00025054
- lpd-6: (RNAi) WBPaper00024925
- rpl-10a: (RNAi) WBPaper00006395
- F54D1.6: (RNAi) WBPaper00006395
- fkh-6: (RNAi) WBPaper00005654; (RNAi) WBPaper00005730; (RNAi) WBPaper00024497
- rpl-23A.1: (RNAi) WBPaper00024924
- rbm-5: (RNAi) WBPaper00006395
- dars-2: (RNAi) WBPaper00024925
- F38A1.8: (RNAi) WBPaper00005654; (RNAi) WBPaper00006395; (RNAi) WBPaper00025054
- mdt-18: (RNAi) WBPaper00005599
- mua-3: (RNAi) WBPaper00005654
- rpn-7: (RNAi) WBPaper00004540; (RNAi) WBPaper00004651; (RNAi) WBPaper00005599; 2 more
- T19B4.5: (RNAi) WBPaper00006395
- ZK512.7 (uncharacterized protein): (RNAi) WBPaper00025054
- his-32: (RNAi) WBPaper00006395
- pha-4: (RNAi) WBPaper00024497
- gid-7 (CTLH domain-containing protein;WD_REPEATS_REGION domain-containing protein): (RNAi) WBPaper00004651; (RNAi) WBPaper00024874
- cec-7: (RNAi) WBPaper00026615
- smc-3: (RNAi) WBPaper00024497
- let-526: (RNAi) WBPaper00024497; (RNAi) WBPaper00024320
- eif-1.A: (RNAi) WBPaper00024497
- sulp-8: (RNAi) WBPaper00004651
- lev-11 (Levamisole resistant protein 11;Tropomyosin;Tropomyosin isoforms a/b/d/f;Tropomyosin isoforms c/e): (RNAi) WBPaper00024497
- vha-11 (V-type proton ATPase subunit C): (RNAi) WBPaper00025054
- gei-4: (RNAi) WBPaper00005654; (RNAi) WBPaper00024497
- acs-1: (RNAi) WBPaper00005654
- tbg-1: (RNAi) WBPaper00005654; (RNAi) WBPaper00024497
- cgh-1 (ATP-dependent RNA helicase cgh-1): (RNAi) WBPaper00004651; (RNAi) WBPaper00005599; (RNAi) WBPaper00005654; 1 more
- rpl-26: (RNAi) WBPaper00004540; (RNAi) WBPaper00006395; (RNAi) WBPaper00024497
- rps-8 (Small ribosomal subunit protein eS8): (RNAi) WBPaper00004540; (RNAi) WBPaper00005654; (RNAi) WBPaper00006395; 1 more
- K07C5.12 (ncRNA): (RNAi) WBPaper00005599; (RNAi) WBPaper00024497
- sec-61.G: (RNAi) WBPaper00025054
- kdp-1: (RNAi) WBPaper00004651
- pab-1: (RNAi) WBPaper00006395; (RNAi) WBPaper00025054; (RNAi) WBPaper00024924
- R53.4: (RNAi) WBPaper00024497
- sna-3: (RNAi) WBPaper00005654; (RNAi) WBPaper00024497
- rps-10: (RNAi) WBPaper00006395; (RNAi) WBPaper00025054
- appg-1: (RNAi) WBPaper00004651
- fmi-1: (RNAi) WBPaper00004651
- tufm-1: (RNAi) WBPaper00024497
- pes-8: (RNAi) WBPaper00005654
- rnp-6: (RNAi) WBPaper00024497
- copz-1: (RNAi) WBPaper00005654; (RNAi) WBPaper00006395
- vha-13: (RNAi) WBPaper00005654; (RNAi) WBPaper00006395; (RNAi) WBPaper00025054
- cyl-1 (Cyclin L homolog cyl-1): (RNAi) WBPaper00024497
- pygo-1: (RNAi) WBPaper00004651
- rps-29: (RNAi) WBPaper00004403; (RNAi) WBPaper00005654; (RNAi) WBPaper00025054
- let-60: (RNAi) WBPaper00004651
- F21D12.2: (RNAi) WBPaper00025054
- rps-2: (RNAi) WBPaper00005654; (RNAi) WBPaper00006395
- ggtb-1: (RNAi) WBPaper00024497
- str-161 (Serpentine receptor class r-10): (RNAi) WBPaper00006395
- emc-2: (RNAi) WBPaper00025054
- Y54F10AR.1: (RNAi) WBPaper00025054
- nhr-25 (Nuclear hormone receptor family member nhr-25): (RNAi) WBPaper00024419
- orc-3: (RNAi) WBPaper00004769
- vha-9: (RNAi) WBPaper00025054
- sahd-1: (RNAi) WBPaper00004651
- let-363: (RNAi) WBPaper00024423
- atp-5: (RNAi) WBPaper00024497
- goa-1: (RNAi) WBPaper00004402
- adm-4: (RNAi) WBPaper00026838
- vha-4: (RNAi) WBPaper00006395; (RNAi) WBPaper00025054
- glit-1: (RNAi) WBPaper00024924
- rpn-6.1: (RNAi) WBPaper00005654
- F23H11.2: (RNAi) WBPaper00004651
- F52C6.3: (RNAi) WBPaper00005599
- osm-7: (RNAi) WBPaper00024497
- ruvb-2: (RNAi) WBPaper00024497
- rig-6: (RNAi) WBPaper00004651
- wee-1.3: (RNAi) WBPaper00004651; (RNAi) WBPaper00005599; (RNAi) WBPaper00005654; 2 more
- C48B6.2 (U3 small nucleolar ribonucleoprotein imp3): (RNAi) WBPaper00024925
- bub-1: (RNAi) WBPaper00024497
- pold-2: (RNAi) WBPaper00024497
- nuo-4: (RNAi) WBPaper00024497
- lin-41: (RNAi) WBPaper00006395; (RNAi) WBPaper00025054
- mir-1829.1: (RNAi) WBPaper00024497
- snr-5: (RNAi) WBPaper00005654
- apb-1: (RNAi) WBPaper00005654
- bec-1: (RNAi) WBPaper00026705
- rpl-19: (RNAi) WBPaper00004402; (RNAi) WBPaper00006395
- F28D1.13: (RNAi) WBPaper00005654; (RNAi) WBPaper00006395; (RNAi) WBPaper00025054
- cacn-1: (RNAi) WBPaper00024497
- bed-1: (RNAi) WBPaper00006395
- uaf-2: (RNAi) WBPaper00005654; (RNAi) WBPaper00006395
- H06I04.9: (RNAi) WBPaper00004403; (RNAi) WBPaper00005654; (RNAi) WBPaper00006395; 1 more
- rpl-36: (RNAi) WBPaper00005654; (RNAi) WBPaper00025054
- rpl-37.2: (RNAi) WBPaper00024497; (RNAi) WBPaper00025054
- kin-18: (RNAi) WBPaper00005599
- T25G3.3: (RNAi) WBPaper00005599
- hsp-1: (RNAi) WBPaper00004540; (RNAi) WBPaper00006395; (RNAi) WBPaper00025054
- pck-3: (RNAi) WBPaper00004651
- lin-3 (EGF-like domain-containing protein;Protein lin-3): (RNAi) WBPaper00006395; (RNAi) WBPaper00025054; (RNAi) WBPaper00024925
- B0250.19: (RNAi) WBPaper00005654
- ZC434.4: (RNAi) WBPaper00005599; (RNAi) WBPaper00024497
- rpt-5 (26S protease regulatory subunit 6A): (RNAi) WBPaper00004402; (RNAi) WBPaper00005599; (RNAi) WBPaper00006395
- upb-1: (RNAi) WBPaper00024497
- ttc-4: (RNAi) WBPaper00024497
- puf-11: (RNAi) WBPaper00004769
- pbs-7: (RNAi) WBPaper00004540; (RNAi) WBPaper00006395; (RNAi) WBPaper00024497
- his-47: (RNAi) WBPaper00006395
- rpl-13: (RNAi) WBPaper00006395; (RNAi) WBPaper00025054
- vha-8: (RNAi) WBPaper00025054; (RNAi) WBPaper00006007
- ebax-1: (RNAi) WBPaper00025054
- linc-135: (RNAi) WBPaper00025054
- cif-1: (RNAi) WBPaper00024925
- eef-2: (RNAi) WBPaper00006395; (RNAi) WBPaper00025054
- eif-2Bepsilon: (RNAi) WBPaper00024497
- ekl-7 (PEHE domain-containing protein): (RNAi) WBPaper00004402; (RNAi) WBPaper00006395
- nbs-1: (RNAi) WBPaper00006395
- B0041.9: (RNAi) WBPaper00004402; (RNAi) WBPaper00024370
- gro-1: (RNAi) WBPaper00025054
- K04C2.2: (RNAi) WBPaper00024497
- Y38H8A.1: (RNAi) WBPaper00004651
- unc-32: (RNAi) WBPaper00005654
- T26G10.1: (RNAi) WBPaper00004651; (RNAi) WBPaper00005654; (RNAi) WBPaper00024497
- stim-1: (RNAi) WBPaper00024497
- hpo-27: (RNAi) WBPaper00006395
- C09F5.1: (RNAi) WBPaper00024497
- vha-10: (RNAi) WBPaper00004402; (RNAi) WBPaper00006395; (RNAi) WBPaper00025054
- rpl-7A: (RNAi) WBPaper00004540; (RNAi) WBPaper00005654; (RNAi) WBPaper00006395
- lars-2: (RNAi) WBPaper00024925
- rga-3: (RNAi) WBPaper00005599
- obr-4: (RNAi) WBPaper00006395
- Y75B8A.7: (RNAi) WBPaper00024497
- let-418: (RNAi) WBPaper00005931
- T02H6.11: (RNAi) WBPaper00005659; (RNAi) WBPaper00024497
- skr-13: (RNAi) WBPaper00005599
- dvc-1: (RNAi) WBPaper00004651
- ran-1 (GTP-binding nuclear protein ran-1): (RNAi) WBPaper00005599; (RNAi) WBPaper00005654
- Y39E4B.13: (RNAi) WBPaper00024497
- pitp-1: (RNAi) WBPaper00025054
- rnr-2 (Ribonucleoside-diphosphate reductase small chain): (RNAi) WBPaper00024497
- eif-3.E: (RNAi) WBPaper00004651; (RNAi) WBPaper00024497
- sec-12: (RNAi) WBPaper00006395; (RNAi) WBPaper00025054
- F49C12.12: (RNAi) WBPaper00025054
- Y116A8C.50: (RNAi) WBPaper00005654; (RNAi) WBPaper00006395
- stt-3: (RNAi) WBPaper00005654
- Y24D9A.9: (RNAi) WBPaper00005654; (RNAi) WBPaper00006395
- snr-2: (RNAi) WBPaper00004402; (RNAi) WBPaper00006395; (RNAi) WBPaper00025054
- ZK1236.12: (RNAi) WBPaper00025054
- sec-61.A: (RNAi) WBPaper00004540; (RNAi) WBPaper00004651; (RNAi) WBPaper00025054
- chk-1 (Serine/threonine-protein kinase chk-1): (RNAi) WBPaper00024874
- usp-39: (RNAi) WBPaper00024497
- syf-1: (RNAi) WBPaper00004651
- C06A1.12: (RNAi) WBPaper00004651
- gsp-3: (RNAi) WBPaper00004769
- lpd-7: (RNAi) WBPaper00005654; (RNAi) WBPaper00024497
- cmd-1: (RNAi) WBPaper00006395
- rpb-7: (RNAi) WBPaper00024497
- rps-15: (RNAi) WBPaper00006395; (RNAi) WBPaper00025054
- rpl-10L: (RNAi) WBPaper00004540; (RNAi) WBPaper00004651; (RNAi) WBPaper00005654; 1 more
- hmgr-1: (RNAi) WBPaper00004651; (RNAi) WBPaper00005654
- K07C5.18: (RNAi) WBPaper00024497
- lipt-1: (RNAi) WBPaper00024925
- hpl-1: (RNAi) WBPaper00005176
- dlc-1: (RNAi) WBPaper00005654
- ran-4: (RNAi) WBPaper00004402
- rgs-10 (Regulator of G-protein signaling rgs-10): (RNAi) WBPaper00024925
- str-81: (RNAi) WBPaper00006395
- cct-5: (RNAi) WBPaper00005654
- F46A8.3: (RNAi) WBPaper00004651
- F26A10.2: (RNAi) WBPaper00024497
- cct-4: (RNAi) WBPaper00005599; (RNAi) WBPaper00006395
- gfat-2: (RNAi) WBPaper00005599; (RNAi) WBPaper00025054
- K07A1.3: (RNAi) WBPaper00004651
- snap-1: (RNAi) WBPaper00004540; (RNAi) WBPaper00005654; (RNAi) WBPaper00006395; 1 more
- spcs-1 (Signal peptidase complex subunit 1): (RNAi) WBPaper00006395; (RNAi) WBPaper00025054
- apc-1: (RNAi) WBPaper00005096
- ndub-10: (RNAi) WBPaper00024497
- prp-38: (RNAi) WBPaper00005654
- eif-3.B: (RNAi) WBPaper00005654; (RNAi) WBPaper00006395
- ddx-46: (RNAi) WBPaper00024497
- tag-307: (RNAi) WBPaper00004403
- rps-21: (RNAi) WBPaper00005654; (RNAi) WBPaper00024497
- cbp-1: (RNAi) WBPaper00005654; (RNAi) WBPaper00025054
- plk-1: (RNAi) WBPaper00005599; (RNAi) WBPaper00024497
- rpl-18: (RNAi) WBPaper00005654; (RNAi) WBPaper00006395
- cct-6: (RNAi) WBPaper00005654; (RNAi) WBPaper00006395
- msp-50: (RNAi) WBPaper00004651
- cdt-1: (RNAi) WBPaper00024497
- F27C1.3: (RNAi) WBPaper00004651; (RNAi) WBPaper00024497
- K09E4.1: (RNAi) WBPaper00004651; (RNAi) WBPaper00024497
- ZK856.11: (RNAi) WBPaper00024925
- eef-1A.2: (RNAi) WBPaper00024497
- nspb-1: (RNAi) WBPaper00005654; (RNAi) WBPaper00006395
- herc-1: (RNAi) WBPaper00006395
- pas-5: (RNAi) WBPaper00006395
- mfsd-13.2: (RNAi) WBPaper00006395
- ant-1.1: (RNAi) WBPaper00024497; (RNAi) WBPaper00029402
- cyk-4: (RNAi) WBPaper00005654; (RNAi) WBPaper00024497
- snr-6: (RNAi) WBPaper00005654
- his-65: (RNAi) WBPaper00006395
- K07C5.11: (RNAi) WBPaper00024497
- K07C11.12: (RNAi) WBPaper00004651
- ran-2: (RNAi) WBPaper00004651
- pyp-1: (RNAi) WBPaper00004540; (RNAi) WBPaper00024497
- mdt-31: (RNAi) WBPaper00024925
- rei-2: (RNAi) WBPaper00004651
- act-1: (RNAi) WBPaper00006395; (RNAi) WBPaper00024320
- imp-2: (RNAi) WBPaper00024460
- iffb-1: (RNAi) WBPaper00004651
- noca-1 (Non-centrosomal microtubule array protein 1): (RNAi) WBPaper00004651; (RNAi) WBPaper00025054
- dut-1: (RNAi) WBPaper00004651; (RNAi) WBPaper00024497
- his-45: (RNAi) WBPaper00006395
- spin-2 (Major facilitator superfamily (MFS) profile domain-containing protein): (RNAi) WBPaper00004651; (RNAi) WBPaper00024497
- F32D8.13: (RNAi) WBPaper00025054
- osgn-1: (RNAi) WBPaper00004651
- rbd-1: (RNAi) WBPaper00024497
- rpl-27 (Large ribosomal subunit protein eL27): (RNAi) WBPaper00025054
- rhgf-3 (DH domain-containing protein): (RNAi) WBPaper00004651; (RNAi) WBPaper00006395
- Y46G5A.t1: (RNAi) WBPaper00024497
- sec-23: (RNAi) WBPaper00005654; (RNAi) WBPaper00006395; (RNAi) WBPaper00025054; 1 more
- ncbp-1: (RNAi) WBPaper00024497
- cest-27: (RNAi) WBPaper00006395
- cct-2 (T-complex protein 1 subunit beta): (RNAi) WBPaper00005654; (RNAi) WBPaper00006395; (RNAi) WBPaper00024497; 1 more
- gars-1: (RNAi) WBPaper00004651; (RNAi) WBPaper00005654
- F54E7.11: (RNAi) WBPaper00004403; (RNAi) WBPaper00005654
- rpn-2: (RNAi) WBPaper00005654
- tppp-1: (RNAi) WBPaper00024497
- ifg-1: (RNAi) WBPaper00004651; (RNAi) WBPaper00005654; (RNAi) WBPaper00025054
- ZK1127.5: (RNAi) WBPaper00024497
- T01H3.11: (RNAi) WBPaper00024925
- Y47G6A.15: (RNAi) WBPaper00004651; (RNAi) WBPaper00024497
- his-64: (RNAi) WBPaper00006395
- puf-8: (RNAi) WBPaper00026678
- lin-35: (RNAi) WBPaper00024320; (RNAi) WBPaper00024215
- paa-1: (RNAi) WBPaper00005654; (RNAi) WBPaper00024497
- K08D12.3: (RNAi) WBPaper00005654
- egg-3: (RNAi) WBPaper00005599; (RNAi) WBPaper00005654; (RNAi) WBPaper00006395; 1 more
- mig-22: (RNAi) WBPaper00025054
- epi-1: (RNAi) WBPaper00005654; (RNAi) WBPaper00024681; (RNAi) WBPaper00006014
- prp-4: (RNAi) WBPaper00024497
- M04B2.4: (RNAi) WBPaper00024925
- szy-4: (RNAi) WBPaper00005599
- cls-1: (RNAi) WBPaper00004651
- rnp-4: (RNAi) WBPaper00005654
- ZC247.1: (RNAi) WBPaper00004651
- ubq-2: (RNAi) WBPaper00005654; (RNAi) WBPaper00006395
- T23G5.7: (RNAi) WBPaper00024497
- pat-3: (RNAi) WBPaper00005654; (RNAi) WBPaper00006395; (RNAi) WBPaper00024681
- efr-3: (RNAi) WBPaper00004651; (RNAi) WBPaper00005599; (RNAi) WBPaper00024497; 1 more
- icd-1: (RNAi) WBPaper00024497
- atx-2 (Ataxin-2 homolog;Sm domain-containing protein): (RNAi) WBPaper00004651
- rpc-1: (RNAi) WBPaper00024497
- pat-2: (RNAi) WBPaper00006395
- Y57G7A.5: (RNAi) WBPaper00004651
- ZK512.11: (RNAi) WBPaper00024497
- zfh-2: (RNAi) WBPaper00006395
- perm-2: (RNAi) WBPaper00025054
- pir-2: (RNAi) WBPaper00024497
- sar-1: (RNAi) WBPaper00006395
- rpt-4 (putative 26S proteasome regulatory subunit 10B): (RNAi) WBPaper00005654; (RNAi) WBPaper00006395
- cox-4: (RNAi) WBPaper00005659
- pqn-27: (RNAi) WBPaper00024497
- exoc-8: (RNAi) WBPaper00006395
- orai-1: (RNAi) WBPaper00004651; (RNAi) WBPaper00024497
- F01G10.9: (RNAi) WBPaper00004651
- bli-1: (RNAi) WBPaper00004651
- VB0393L.2: (RNAi) WBPaper00004403
- pigb-1: (RNAi) WBPaper00024497; (RNAi) WBPaper00025054
- W09H1.4: (RNAi) WBPaper00006395
- sec-11: (RNAi) WBPaper00024497
- cwf-19L2: (RNAi) WBPaper00025054
- rpl-7: (RNAi) WBPaper00004540; (RNAi) WBPaper00006395
- csn-2: (RNAi) WBPaper00006395
- T07A9.14: (RNAi) WBPaper00005654
- gpr-2: (RNAi) WBPaper00024497
- pbs-1: (RNAi) WBPaper00005654
- rpl-3: (RNAi) WBPaper00004540; (RNAi) WBPaper00004651; (RNAi) WBPaper00004403; 2 more
- R09E10.6: (RNAi) WBPaper00025054
- pal-1: (RNAi) WBPaper00004651
- gfm-1: (RNAi) WBPaper00024497
- F26C11.3 (uncharacterized protein): (RNAi) WBPaper00025054
- F26E4.14: (RNAi) WBPaper00005659
- tbx-33 (Putative T-box protein 33): (RNAi) WBPaper00025054
- kars-1: (RNAi) WBPaper00024497; (RNAi) WBPaper00025054
- R151.12: (RNAi) WBPaper00005654
- asg-2: (RNAi) WBPaper00024944
- F54C9.12: (RNAi) WBPaper00024497; (RNAi) WBPaper00006466
- plc-3 (1-phosphatidylinositol 4,5-bisphosphate phosphodiesterase gamma plc-3): (RNAi) WBPaper00005654; (RNAi) WBPaper00024681
- mog-5: (RNAi) WBPaper00005599; (RNAi) WBPaper00024497
- rpl-39: (RNAi) WBPaper00024497
- T01B7.5: (RNAi) WBPaper00024497
- F55B11.2: (RNAi) WBPaper00004651
- czw-1: (RNAi) WBPaper00004651; (RNAi) WBPaper00025054
- lgc-46: (RNAi) WBPaper00005654; (RNAi) WBPaper00006395
- pop-1: (RNAi) WBPaper00004402; (RNAi) WBPaper00024497
- skp-1: (RNAi) WBPaper00005654
- C01B9.1: (RNAi) WBPaper00004651
- skr-8: (RNAi) WBPaper00005599
- vep-1: (RNAi) WBPaper00024497
- let-767: (RNAi) WBPaper00005654
- F29C6.1: (RNAi) WBPaper00004651
- gon-14: (RNAi) WBPaper00024213
- gip-2: (RNAi) WBPaper00024925
- rps-14: (RNAi) WBPaper00004403; (RNAi) WBPaper00005654
- mig-6: (RNAi) WBPaper00024497
- inx-8: (RNAi) WBPaper00006395
- mcm-7: (RNAi) WBPaper00024497
- mrpl-47 (Large ribosomal subunit protein uL29m): (RNAi) WBPaper00005659; (RNAi) WBPaper00006395
- ril-2: (RNAi) WBPaper00024497
- snap-29: (RNAi) WBPaper00004651; (RNAi) WBPaper00004403; (RNAi) WBPaper00005654; 2 more
